transmembrane transporter activity
Drosophila melanogaster, Gene Ontology annotations

Enables the transfer of a substance, usually a specific substance or a group of related substances, from one side of a membrane to the other.

Identifier: GO:0022857
Parent terms: is a transporter activity
Child terms with annotated genes: amine transmembrane transporter activity (3); neurotransmitter transmembrane transporter activity (22); water transmembrane transporter activity (7); monoatomic ion transmembrane transporter activity (564); bicarbonate transmembrane transporter activity (5); carbohydrate transmembrane transporter activity (38); amino acid transmembrane transporter activity (84); polyamine transmembrane transporter activity (1); nucleobase transmembrane transporter activity (2); choline transmembrane transporter activity (2); heme transmembrane transporter activity (4); efflux transmembrane transporter activity (12); organophosphate ester transmembrane transporter activity (27); quaternary ammonium group transmembrane transporter activity (5); alcohol transmembrane transporter activity (1); nucleobase-containing compound transmembrane transporter activity (29); passive transmembrane transporter activity (423); active transmembrane transporter activity (261); macromolecule transmembrane transporter activity (27); oligopeptide transmembrane transporter activity (7); xenobiotic transmembrane transporter activity (5); carboxylic acid transmembrane transporter activity (117); modified amino acid transmembrane transporter activity (7); vitamin transmembrane transporter activity (8); lipid transmembrane transporter activity (6); acetate ester transmembrane transporter activity (1); azole transmembrane transporter activity (8); carbohydrate derivative transmembrane transporter activity (27); sulfur compound transmembrane transporter activity (32)
Aspect: molecular function
Further genes annotated only to more specific terms: 737
Evidence codes: IBA biological aspect of ancestor; IDA direct assay; IEA electronic annotation; IMP mutant phenotype; ISM sequence model; ISS sequence or structural similarity

Genes annotated directly (46):
- CG11537 (uncharacterized protein): enables, IEA; IBA; ISM PMID:28878041
- CG11655 (uncharacterized protein): enables, ISS; IBA
- CG12194 (uncharacterized protein): enables, IEA; ISM PMID:28878041
- CG12783 (uncharacterized protein): enables, IEA; ISM PMID:28878041
- CG14439 (uncharacterized protein): enables, IEA; IBA; ISM PMID:28878041
- CG14691 (uncharacterized protein): enables, IEA; ISM PMID:28878041
- CG15221 (uncharacterized protein): enables, IEA; ISM PMID:28878041
- CG15706 (uncharacterized protein): enables, ISM PMID:28878041
- CG17637 (uncharacterized protein): enables, IEA; IBA; ISM PMID:28878041
- CG18281 (uncharacterized protein): enables, IEA; IBA; ISM PMID:28878041
- CG18324 (uncharacterized protein): enables, ISS PMID:37759714
- CG18327 (uncharacterized protein): enables, ISS PMID:37759714
- CG18549 (uncharacterized protein): enables, ISM PMID:28878041; ISM PMID:34821824
- CG2121 (uncharacterized protein): enables, ISM PMID:28878041
- CG31103 (uncharacterized protein): enables, IEA; ISM PMID:28878041
- CG31106 (uncharacterized protein): enables, IEA; ISM PMID:28878041
- CG31272 (uncharacterized protein): enables, IEA; ISM PMID:28878041
- CG31663 (uncharacterized protein): enables, ISM PMID:28878041
- CG3168 (uncharacterized protein): enables, IEA; ISM PMID:28878041
- CG33233 (uncharacterized protein): enables, IEA; IBA; ISM PMID:28878041
- CG33234 (uncharacterized protein): enables, IEA; ISM PMID:28878041
- CG3690 (uncharacterized protein): enables, IEA; ISM PMID:28878041
- CG4324 (uncharacterized protein): enables, IEA; IBA; ISM PMID:28878041
- CG4928 (uncharacterized protein): enables, ISM PMID:28878041
- CG5078 (uncharacterized protein): enables, IEA; IBA; ISM PMID:28878041
- CG5532 (uncharacterized protein): enables, ISS (has input protoporphyrinogen(2-); occurs in mitochondrial inner membrane)
- CG8323 (uncharacterized protein): enables, ISS PMID:37759714
- CG9903 (uncharacterized protein): enables, ISS; IBA
- Cln3 (Cln3): enables, ISM PMID:28878041
- Cln7 (Cln7): enables, IEA; IBA; ISM PMID:28878041
- jef (jet fuel): enables, ISM PMID:28878041
- l(2)03659 (lethal (2) 03659): enables, IDA PMID:28176814
- mrva (minerva): enables, IEA; ISM PMID:28878041
- Oatp26F (Organic anion transporting polypeptide 26F): enables, IEA; ISS
- Oatp30B (Organic anion transporting polypeptide 30B): enables, IDA PMID:15347816; ISS
- Oatp33Eb (Organic anion transporting polypeptide 33Eb): enables, IDA PMID:15347816; ISS
- Oatp58Db (Organic anion transporting polypeptide 58Db): enables, IDA PMID:15347816
- PMP34 (Peroxisomal Membrane Protein 34): enables, ISS PMID:37759714
- rtet (tetracycline resistance): enables, IEA; IBA; ISM PMID:28878041
- Shawn (shawn): enables, ISM PMID:26865615
- SP1173 (SP1173): enables, ISM PMID:28878041
- spin (spinster): enables, IEA; IBA; ISM PMID:28878041
- st (scarlet): enables, IMP PMID:812484
- Sugb (Sugar baby): enables, IEA; ISM PMID:28878041
- Trpm (Transient receptor potential cation channel, subfamily M): enables, IDA PMID:20889130
- w (white): enables, IMP PMID:812484

Genes annotated directly: enables, IEA; IBA (74):
- Balat (Beta-alanine transporter)
- CarT (Carcinine transporter)
- CG10019 (uncharacterized protein)
- CG10486 (uncharacterized protein)
- CG1208 (uncharacterized protein)
- CG1213 (uncharacterized protein)
- CG12490 (uncharacterized protein)
- CG14605 (uncharacterized protein)
- CG14606 (uncharacterized protein)
- CG14855 (uncharacterized protein)
- CG14856 (uncharacterized protein)
- CG15096 (uncharacterized protein)
- CG15406 (uncharacterized protein)
- CG15408 (uncharacterized protein)
- CG16727 (uncharacterized protein)
- CG18788 (uncharacterized protein)
- CG2003 (uncharacterized protein)
- CG30265 (uncharacterized protein)
- CG30344 (uncharacterized protein)
- CG3036 (uncharacterized protein)
- CG31100 (uncharacterized protein)
- CG31321 (uncharacterized protein)
- CG3285 (uncharacterized protein)
- CG33281 (uncharacterized protein)
- CG33282 (uncharacterized protein)
- CG3649 (uncharacterized protein)
- CG42269 (uncharacterized protein)
- CG44098 (uncharacterized protein)
- CG4607 (uncharacterized protein)
- CG4630 (uncharacterized protein)
- CG5592 (uncharacterized protein)
- CG6006 (uncharacterized protein)
- CG6126 (uncharacterized protein)
- CG6231 (uncharacterized protein)
- CG6356 (uncharacterized protein)
- CG6484 (uncharacterized protein)
- CG6978 (uncharacterized protein)
- CG7084 (uncharacterized protein)
- CG7091 (uncharacterized protein)
- CG7333 (uncharacterized protein)
- CG7342 (uncharacterized protein)
- CG7458 (uncharacterized protein)
- CG7881 (uncharacterized protein)
- CG8008 (uncharacterized protein)
- CG8046 (uncharacterized protein)
- CG8249 (uncharacterized protein)
- CG8654 (uncharacterized protein)
- CG8925 (uncharacterized protein)
- CG9254 (uncharacterized protein)
- CG9825 (uncharacterized protein)
- CG9826 (uncharacterized protein)
- CG9864 (uncharacterized protein)
- Ctl1 (Choline transporter-like 1)
- Ctl2 (Choline transporter-like 2)
- dmGlut (Dietary and metabolic glutamate transporter)
- Glut3 (Glucose transporter type 3)
- kar (karmoisin)
- MFS1 (Major Facilitator Superfamily Transporter 1)
- MFS10 (Major Facilitator Superfamily Transporter 10)
- MFS12 (Major Facilitator Superfamily Transporter 12)
- MFS14 (Major Facilitator Superfamily Transporter 14)
- MFS15 (Major Facilitator Superfamily Transporter 15)
- MFS17 (Major Facilitator Superfamily Transporter 17)
- MFS3 (Major Facilitator Superfamily Transporter 3)
- MFS9 (Major Facilitator Superfamily Transporter 9)
- NaPi-T (Na[+]-dependent inorganic phosphate cotransporter)
- nebu (nebulosa)
- Orct (Organic cation transporter)
- Picot (picot)
- pippin (pippin)
- SLC22A (SLC22A family member)
- sut4 (sugar transporter 4)
- Tret1-1 (Trehalose transporter 1-1)
- Tret1-2 (Trehalose transporter 1-2)

Genes annotated directly: enables, IEA (74):
VAChT, Srg2, sut2, CG7309, kcc, chk, sut1, ChT, CG33934, CG5687, CG32054, CG8051, SLC5A11, MRP, Smvt, sut3, CG9444, CG32053, CG6901, yin, CG17930, CG1607, NKCC, CG8034, gb,
CG33124, rumpel, HisT, CG13248, CG7882, Tim23, mnd, Indy-2, CG10444, CG14196, bumpel, MFS18, CG7255, CG14160, Sln, VGlut, CG6293, Vmat, sbm, CG13907, CG8837, Indy, hrm, CG32669, JhI-21,
CG7720, CG2930, CG5535, CG17929, Glut1, CG31262, CG10413, kumpel, CG2187, Ncc69, out, CG12531, CG31668, CG42826, salt, slif, Targ, CG8389, CG8028, prt, MFS16, Mct1, Slc45-1, CG8468

Genes annotated directly: enables, IEA; ISS; IBA (11):
- CG30345 (uncharacterized protein)
- CG17751 (uncharacterized protein)
- CG15890 (uncharacterized protein)
- CG14857 (uncharacterized protein)
- Orct2 (Organic cation transporter 2)
- CG42514 (uncharacterized protein)
- CG4465 (uncharacterized protein)
- CG17752 (uncharacterized protein)
- CG15553 (uncharacterized protein)
- CG4462 (uncharacterized protein)
- CG4459 (uncharacterized protein)

Genes annotated directly: enables, IBA (15):
pain, CG7514, uex, CG18418, Bmcp, CG1907, CG5850, Letm1, Ucp4B, Ucp4C, SCaMC, Ucp4A, Sfxn2, Sfxn1-3, Tmep

Genes annotated directly: enables, ISS (7):
- Oatp33Ea (Organic anion transporting polypeptide 33Ea)
- CG14621 (uncharacterized protein)
- Oatp74D (Organic anion transporting polypeptide 74D)
- Oatp58Da (Organic anion transporting polypeptide 58Da)
- Oatp58Dc (Organic anion transporting polypeptide 58Dc)
- CG5646 (uncharacterized protein)
- CG5281 (uncharacterized protein)
